# microtubule anchoring at centrosome

Organism: Danio rerio
Source: Gene Ontology annotations
Aspect: biological process
Evidence codes: IBA biological aspect of ancestor; IEA electronic annotation

Any process in which a microtubule is maintained in a specific location in a cell by attachment to a centrosome.

Genes annotated directly (2):
- cep19 (centrosomal protein 19): involved in, IBA
- pcm1 (pericentriolar material 1): involved in, IEA

Identifier: GO:0034454
Parent terms: is a microtubule anchoring at microtubule organizing center
